nuclear-transcribed mRNA catabolic process, 3'-5' exonucleolytic nonsense-mediated decay
Aspergillus nidulans FGSC A4, Gene Ontology annotations

The chemical reactions and pathways resulting in the breakdown of the nuclear-transcribed mRNA transcript body of an mRNA in which an amino-acid codon has changed to a nonsense codon; occurs when the 3' end is not protected by a 3'-poly(A) tail; degradation proceeds in the 3' to 5' direction.

Identifier: GO:0070478
Synonyms: 3'-5' NMD; 3'-5' nonsense-mediated decay; 3'-5' nonsense-mediated mRNA decay; nuclear-transcribed mRNA breakdown, 3'-5' exonucleolytic nonsense-mediated decay; nuclear-transcribed mRNA catabolism, 3'-5' exonucleolytic nonsense-mediated decay; nuclear-transcribed mRNA degradation, 3'-5' exonucleolytic nonsense-mediated decay
Parent terms: is a nuclear-transcribed mRNA catabolic process, nonsense-mediated decay
Aspect: biological process
Evidence codes: IBA biological aspect of ancestor; IEA electronic annotation

Genes annotated directly (2):
- ANIA_03812 (exosome non-catalytic core subunit SKI6): involved in, IEA
- ANIA_06007 (SKI complex RNA helicase subunit SKI2): involved in, IBA
